Organism: Xenopus tropicalis
Source: Gene Ontology annotations (part 1 of 2)
Aspect: cellular component
Further genes annotated only to more specific terms: 467
Evidence codes: IBA biological aspect of ancestor; IDA direct assay; IEA electronic annotation; ISS sequence or structural similarity; TAS traceable author statement

Genes annotated directly (9):
- apcdd1 (adenomatosis polyposis coli down-regulated 1): located in, IEA; ISS | is active in, IBA
- aqp4 (aquaporin 4): is active in, ISS; IBA
- csnk1g1 (casein kinase 1 gamma 1): located in, TAS | is active in, IBA
- hvcn1 (hydrogen voltage gated channel 1): located in, IEA; ISS | is active in, IBA
- lmbrd1 (LMBR1 domain containing 1): located in, IEA; ISS
- otop3 (otopetrin 3): located in, IDA PMID:30973323; IEA | is active in, IBA
- slc26a9 (solute carrier family 26 (anion exchanger), member 9): is active in, ISS | located in, IEA
- slc39a14 (solute carrier family 39 (zinc transporter), member 14): located in, ISS; IEA; ISS PMID:15642354 | is active in, IBA
- vcl (vinculin): located in, ISS | is active in, IBA

Genes annotated directly: located in, IEA (1311):
fnbp1, capn11, or11am1e, arl6ip5, cd3e, tmem182, or15h1l, abca8, or13aq1c, esyt1, tecta, dsc3, gnas, or5do4, epb41l4b, or11am3d, LOC116409574, or15e1o, or55f1, mtm1, or13ar2, dstyk, c1qbp, LOC100491930, or15f1,
btc, minpp1, or31a1c, gpr4l, cd34, xk, slc9b2, cacna1i, kctd3, ppp5c, LOC101734432, cdh15, or1ax1, ctnna2, or5ar13, or15e1x, LOC100494768, cd86, or5ar37, ancv1r, LOC613053, ccr7, LOC116408386, kcnk13, itgb4,
kcna3, orai1, cdon, or15h1f, dact3, fcgbpl1, or52al1, or5dn1, slc16a3, scn1a, or5do8, kcng4, agtr1, cd40lg, kcnd3, macf1, hcn1, or13au3, or15a1l, or13at1, LOC100494007, or5ar51, or10bn1, slco5a1, LOC105946888,
or16n1, lin7a, spire1, rasl10b, LOC100492690, or16b1, or16b1d, LOC100497060, trabd2a, gnaq, kcnab2, or55f2, LOC101731793, fas, LOC101731307, vipr2, ncmap, cd36, lrp5, LOC101734565, gna11, icos, LOC100489307, or5do7, LOC101734024,
snap91, lrfn3, or15e1ai, MGC69466, or15a1j, inpp4a, celsr3, or5dj1d, or5ar33, or11am3b, or5ar48, mhc1-uba7.5, frzb2, mr1l, dchs1, or11an5, prkar1a, slco1a2, or65a4, or65a3, or15e1j, XB5765047, LOC108648066, or5dt1, cptp,
lypd6, ranbp9, lrrc8e.2, gnai2, clmp, or5do4c, cemip, large4l, park7, LOC108644785, gja4, or6al1, slc44a1, gpr139, or5do4e, or30a2, caln1, XB5750836, htra1, slc8a3, cpd, smagp, or15h2, LOC100490018, itprip,
cat2, or16a4, gng4, kl, or16j1b, lin7b, sfrp2, scarb1, gpc1, kras, or65b6, cdh4, corin, slc12a3l, cd109, LOC101733428, slc6a17, or5ar18, cdk5r2, or15f1b, lrrc52, akap5, hyal2, or11an13f, epb41l5,
cdh10, or5ar19, or5ar20, phka1, btnl10, osmr, pcdha6, f11r, or15e1y, clic6, LOC101730711, cxcr3, gjd2, slc19a3, dhh, XB5932841, or5du1, or11am3c, kissr1b, LOC116410504, ccr2, bdkrb2, lrfn2, itgb8, or31a4,
nkain3, il12rb2, cpz, or16f1, p2ry6, cdhr2, or5ar28b, lims1, tbc1d10b, fzd10, LOC116408612, clcnka, fras1, gna14, or15e1ab, or13aq1b, or16q2, or30a1g, LOC116411560, fat1, csf3r, or15a5, or10bm2, itsn1, LOC116412020,
or11am1c, or13aq3, LOC100487361, kcng2, slco4c1, mfrp, ccr8, gp2l, ptp4a1, prickle2, pgap6, pde2a, or64i2, gpam, sumo1, or15a1, LOC108646254, or11an12, ankrd13a, LOC100492996, catip, rock2, nsmf, itga2, or31a3,
or5ar16, tax1bp3, ackr4, numb, prickle1, gngt2l, or16d1b, LOC100496344, or64h2, LOC116411574, tspoap1, ocel1, slc23a2, dysfl, gnrhr2, LOC116407569, cd6, nlgn1, or5ar6, or13aq1h, or16d6, cubn, kcnd2, or15h1e, vxn,
gfra2, or64h3, cxcr2, or16a1, gphn, gpr12l, LOC116410825, il6st, cacng7, chrna3l, or15c1, or30a1b, mhc1-uba1.2, diras2, parvg, or15e1k, sgcb, furin, podxl2, or15e1ag, or56c1, or15e1ae, or15e1a, or5do4b, LOC100490370,
sh3bgrl, rab39b, clic5, mhc1-uba7.6, or5do4d, gng10, or11an3, or5ar53, gfral, or55f1b, or64h1, or64i1c, LOC100495404, LOC116409526, or13aq2, tnfsf10l, or6n2, kcnc2, or15a1m, acsbg1, tmc2, sorcs2, or16b1l, or16r1, gas1,
prkar2b, rab3a, LOC116410531, ntng2, or30a4b, slc14a1, cpo, kcna1, kars1, rp2, or5ar12, or5ar29, mhc1-uba5, LOC116406847, tmem106b, LOC116409608, ralgps2, LOC116407071, melk, cdh19, slc6a1, flt1, ap2m1, or5do8e, cpo.4,
abca5, cdh5, XB964897, or16b1c, ap2a2, or13ap1, selenok, or12n1c, or30g1, or5ar8, slc17a7, kcng3, or5ar4c, slco1c1, ccr6, gsk3b, or13au1, LOC116412266, gngt1, htr7, ppp1r16a, or13ar1c, kcnip1, lypd6b, hspg2,
fnbp1l, or16s1, podxl, slc2a8, npbwr2, LOC100486158, rpsa, cdhr1, cdh20, rell2, or15h1g, cacng3, or64i4, LOC116410507, scamp5, rcc2, tnfsf11, or16p1, or5do8c, or15h4, zp2, or5do6, ntn4, MGC147231, LOC105945593,
slco4a1, or15h1c, tectb, zdhhc4, LOC100488682, or15e1ad, or11an20, or15e1ah, slc8a2, fam168b, adora3.3, mtor, or5do9, or64j1b, or14ap1, cd22, scn3a, or5ar4d, LOC116409621, or11an13, KIAA0319L, mhc1-uba7.3, or10bk3, atp1b1, or15e2,
apcdd1l, cdh6, syndig1, or5do10c, mhc1-uba7.4, or11an9b, or15g1, XB5900534, arhgap5, tbc1d24, LOC100498128, cacng5, or5ar35c, or16a2, ramp2, or16b1f, capns2, mhc1-uba13.5, slc46a3, or65a2, neu1, LOC101732252, taok3, LOC116409605, LOC116406496,
kcnb2, LOC116411580, gpr34, or16b2c, nlgn2, LOC101734033, ifngr1, caprin2, calcrl, lrrn4, kcnv2, LOC116407814, or5dp1, flrt1, LOC100487899, or55g2, mhc1-uba13.3, prkce, or15f1d, palm, LOC101733637, rapgef2, atp1b2, or30a1c, itgb6,
LOC108646259, stx19, or30a1e, rab11fip2, cdh8, slco2a1, lrrc8b, or16d1, tnfrsf12a, cacna1h, shh, mhc1-uba2.2, or30e1, pard6b, ocln, cxcr3.2, or65b4, plce1, or1ax2, itgb1bp1, or13aq1, or51ao1, or16b2.2, LOC116409745, or16b2d,
slc12a9, or30a1h, gng2, or5ar52, or16d7, dmd.3, or16a3, LOC116409594, plcb4, or5ar46, or31a2, LOC116411508, pcdha5, mhc1-uba16, cdk5r1, or15e1u, or16k1b, frs2, or5ar15, lvrn, epor, rxfp3, LOC105946889, or13au1b, abhd2,
vmp1, or6ai1, LOC116411675, cd247, pik3ap1, col18a1, ptpre, flvcr1, LOC101734387, dscam, or5do2, or5dl1, frzb, piezo1, ccr3, rtn4r, or16b1b, or65b5, gja7, sfrp4, LOC116409596, spire2, tyrobp, lypla1, kcnc4,
or15h1h, gltpd2, sppl2b, or5ar34, LOC116406449, ap2a1, rab28, or15f1c, or5ar5, faslg, tmprss2.6, or5ar43, or11am1f, LOC100485160, enox1, tgm2, or16b1k, mhc1-uba12, or11an8, cxcr5, LOC100497714, tfr2, dlg1, or16t1, or5ar38,
or15e1ak, fchsd2, fmr1, gpr142, tfrc, cacna1f, capn1, or30a3, appl2, or13aq1f, slc12a6, or13aq4, celsr1, or16d4, dysf, yipf3, cdh13, cdh3, rgs1, slc2a11.3, scn4a, rimbp2, LOC101734480, or15d1, notch2,
LOC100485969, scn8a, smpdl3b, gjd3, muc5acl, casp8, LOC100497344, mhc1-uba6, or5ar35, slc44a2, or30a4, map3k7, prkcd, or16b1j, rgs6, clic1, raf1, lrrc8c, ubl3, gpr78, or16d4b, scn2a, cxcr6, or15e1aj, or5ar55,
or15h1, or5ar9, or52ak1d, magi3, or16d2, prkcq, or5dj1c, exoc6b, cd14, LOC101732034, kcna2, or5ar47, abcb11, mhc1-uba13, or5dj1, or5ar16b, ptk2, arhgap10, or11am1b, mhc1-uba13.2, aktip, arhgap35, trpv4l.4, slc50a1, tmprss2.14,
gnao1, itgb1, or16b2b, fxyd1, or15h1d, LOC100491716, mhc1-uba13.4, lipe, slc17a8, or16c1, cdh2, LOC100490216, or16d3, or16k1, cdh16, jag1, selenow2, sfrp5, hhla2, cyba, or5ar41, rgs8, magt1, traf4, cdh26,
LOC101732565, or16b3, or16b1e, rgs2, or64i3, or5ar45, spred2, or5do5e, rab5c, ralbp1, gjc1, or5ar4e, LOC116408026, or15e1i, or10bk1b, slc17a6, gpr4, or15e1e, LOC100489603, or15a1d, or5ar21, rab4b, gpr161, mfap3, heg1,
or10bn2, or15e1v, pdcd10, LOC116411674, mhc1-uba16.2, nkain1, kcnab1, ramp3, s1pr1, wwp1, htr7l, madd, LOC116411052, nf1, cap2, arhgef28, or15e1q, or5ar11, ptprd, or11an6, laptm4b, or10bm1, gap43, racgap1, gjb2,
or10bk2, sell, kcnq5, apc2, LOC101731164, dst, or11an13b, capn2, ide, piezo2, rhbdf2, epha10.2, gpr101, prkar1b, ptp4a3, or5dd1c, or64j1, pskh1, amn, rtn2, LOC101730532, LOC116408260, nrg1, or5ar44, rab10,
epm2a, gsdme, hcn4, or10bk1c, mrap, LOC101733973, swap70, palm2akap2, arrb1, iqgap1, or11an9, sspn, or11an1, or5ar35b, LOC105946290, mhc1-uba14, or11an16, dag1, or16b2, gjb4, cdh24, mhc1-uda, shkbp1, flvcr2, cd99l2,
or16u1, or6ag1, grin3a, kcnip2, pdpk1, abca9, or5ar49, or16q1, gpr26, sorl1, gja8, or16m1b, LOC101730590, cacng2, or5do7b, itgb3, or10bo1, or15e1af, or5as1, itgb7, sgcg, xkr5, cd36l, slc2a12, cacna1g,
LOC100488183, gja4.2, ffar2l, scrib, or15a1b, baiap2l1, LOC100490841, esyt2, slc61a1, LOC101734313, rftn1, zp3, LOC116411566, rasd2, itgb5, or5dj1b, or15e1f, kcns3, cacng6, cacna1a, apc, icoslg, kcnq2, or10bp1, or13aq1d,
or10bl1, cybrd1, muc4, cacng8, or13au1c, LOC116408369, gpr63, gja10, LOC116410508, ctla4, rab5b, evc2, or15e1s, gpr68, cdh22, LOC116406845, or16l1, LOC116411509, XB5879808, abcb1l.2, LOC100492908, LOC116406827, cav3, plch2, or13aq1e,
ocel1.2, gngt2, or6b32, slc47a2, wdpcp, slco3a1, LOC100486283, LOC116410509, or5do3, LOC116410505, litaf, gng5, rasd1, LOC101732468, atp1a1, cbl, ramp1, mhc1-uba7.2, slco1b3, XB5922676, LOC100497626, or6am1, amigo1, LOC116411579, LOC116410954,
hcn2, or15a1k, evc, prkcg, gpc4, gnai1, tmem59, mxra8, or15a1g, ras-dva2, or11am1g, tmprss2.13, or5ar17, cldn10l, smpd3, or11am1, rab15, kcnf1, serinc5, atp2b4, ap2s1, LOC100498228, gjb1, or6c70, mcoln2,
or16e1, gjb7, gpr45, prickle3, LOC116406846, cdh11, or30c1, or5do5c, esyt3, ereg, vezt, fzd9, gjc2, or10br1, rab9b, crk, gnai3, abhd6, smurf2, LOC100485322, LOC105948139, LOC116409607, ccr9, LOC116409616, obscn,
ptprc, or5dd1, adgrv1, folh1, gfra4, LOC101731168, slc24a3, scn1b, or15e5, LOC116407813, LOC101733812, LOC105945712, casp10, or5dr1, rhbg, adam11, cav2, ptk2b, vmn2r26 (provisional), tmprss2.15, ptp4a2, gpr65, dync2h1, mymk, or65b8,
pik3r5, thy1, LOC100486915, gpr149, or15e1l, spred1, abcb11.2, scn5a, exoc6, or65a1, or55f1c, pcdhgb2, socs7, cdh18, picalm, or16i1, or5do8b, LOC100494762, rapgef6, LOC116409620, or15e1c, alkal2, megf11, pcdhga3, or15b1,
lsamp, kcnip3, xpnpep2, gpsm2, nkd1, or16b1g, nlrc3, il2rb, dio3, dsg2, or15e1m, or5ar4b, gja5, mien1, nlgn4x, or5do1, cemip2, or11am3, ncr3, LOC116408374, or5l1, axin1, or11am1d, rab5a, atp1b3,
LOC100485206, usp8, or30f1b, crcp, cd80, or5ar25, or13aq1i, or6b31, LOC100489510, or65b3, kcng1, or16a5, rab9a, fam120a, gpc5, or16h1, kcnq3, or11am2, tmprss2.12, dbnl, gfra1, LOC100485551, or5do6b, smurf1, kcnma1,
or11an11, cabp7, or15e1b, LOC116411665, mhc1-uba15, slc12a2, or64i1b, ephb6, nos3, pard6g, LOC101735259, pear1, ckap4, rpe65, dmbt1l, eda, arhgef25, spam1, dlg3, rab11fip1, p2ry2, LOC100490728, sorcs3, or30a1f, clic3,
gpr132, gfra3, or5do5d, nkain2, yrdc, tmem98, baiap2, or6aj1, cdk15, asic2, cd72l, vhl, LOC116412372, kcnq1, or8bo1, LOC116409595, or15e1r, or5ar50, si, slc75a1, or52ak1c, pkhd1l1, kcna5, faim2, adgrb2,
ilk, LOC100489406, or16g1, gpc2, bfsp1, or15a1h, LOC116411562, or10bk1, adgre1.2, rock1, or16o1, or16d5, slk, josd1, kcnip4, gopc, adgrg6, xkrx, or5dn1b, or11an2, asah2, clns1a, or65a1b, or5ar26, abca10,
LOC116410282, lpl, ctnna1, ccr10, agtr2, tnk2, farp1, or15a1c, LOC100496873, rab19, cdh9, phkb, clic4, washc2c, or15e1z, or4e2, enpp3, or11an9d, mhc1-uba16.3, itgb2, picalml, gja1, selp, or15h1j, fxyd6,
adam22, LOC116408345, LOC105947355, or5dm1, slc12a1, slco2b1, xkr9, gje1, or4bu1, sfrp1, clec2a, szl, LOC101735095, ptprg, or15e1t, necap1, mmp17, ptprz1, or11am4, or15e3, lrrc8d, kcna4, fat3, lpar5, gng7,
or16m1, prkar2a, slc2a13, or11an10, hbegf, slc51b, ppl, sort1, lrp6, cdh17, or5ar10, dgkq, lancl1, pkhd1, cav3.2, LOC100486632, spns2, LOC100495229, magi2, slc12a5, or11an7, ptprs, dsg1, slc8a1, kcnq4,
LOC100490602, or16b1i, adam15, enpp4, nkain4, sgcd, tnfsf10, or5ar40, kcne2, LOC108646258, LOC100496596, nrg3, cyld, or5ar28, mep1a, gjb3, elapor2, marveld2, LOC100491345, tbc1d10a, lrrc8a, or64l1, or16j1, cntfr, gpc6,
or15e1, pdcd1lg2, nedd4, gng3, sfrpx, slc44a3, or12n1b, v2ra1, or5ds1, adi1l, plgrkt, nceh1, LOC116409527, tmed1, or15e1aa, LOC116408254, slc12a4, npffr1, or10bp1b, or5dv1, cd274, vdac1, kcns1, notch3, or5de1,
gja3, cacng4, LOC101730595, or5ar4, kcns2, or11an4, LOC101732176, gpsm1, hhip, LOC116411115, p4hb, XB5843935, itga1, xcr1, or15e1h, or15e4, zp4, muc13, itm2a, LOC101730266, chrna1.2, scn3b, ras-dva1, ptpn4, aifm2,
gdf5, mhc1-uba4, plch1, lin7c, or5ar30, ripk2, or30f1, or15a1i, naalad2, cav1, or13ar1b, or5ar27, or15a1e, or55f1d, LOC100497780, itgav, LOC100488911, LOC116411766, or5do5b, or65b7, or30a1d, ly6g6e, prkaca, or5ar21b, or5ar42,
cdh1, gng12, kcnv1, tmprss2.2, cdc42se1, ihh, or5ar39, or15e1g, or6ak1, dnajc5, or5do8d, tmem8b, crb1, or16b1h, cdh12, cdh7, ada, LOC105945591, pard3, cap1, LOC101730741, abcb5, ppip5k1, or13au1d, lipi,
gjd4, gja9, pak1, azgp1 (provisional), or51an1, sgcz, lifr, fam107a, ptpra, XB5805949, pcdha8

Genes annotated directly: located in, IEA | is active in, IBA (1378):
abcc1, abcc2, abcc3, abcc6, abcc8, abcc9, abcg1, abcg4, abhd17b, acap2, ace2, ache, ackr3, ackr5, acvr1b, acvr2a, adcy1, adcy4, adcy5, adcy6, adcy7, adcy8, adcy9, adcyap1r1, add1,
add2, add3, adgra2, adgrb1, adgrb3, adgre5, adgrf1, adgrl1, adgrl2, adgrl3, adgrl4, adora1, adora2a, adora2b, adora3, adora3.2, adra1a, adra1b, adra1d, adra2a, adra2b, adra2c, adrb1, adrb2, agrn,
alcam, alk, alpi, alpi.2, alpl, ambp, amer1, amer3, ankrd13b, ano1, ano2, ano3, ano4, ano5, ano6, ano7, ano9, anpep, antxr2, antxrl, anxa13, apbb1ip, app, aqp10, aqp3,
aqp7, aqp9, arl4a, arl4c, arrdc3, asic1, asic4, atp11a, atp11c, atp12al, atp1a2, atp1a3, atp2b1, atp2b2, atp2b3, atp4a, atp8a1, atp8a2, atp8b1, avpr1a, avpr1b, avpr2, avpr2c, axl, bace1,
best1, best2, best3, best4, bmpr1a, bmpr1b, bmpr2, brs3, bsg, btla, c5ar1, ca4.2, calcr, carmil1, carmil3, cask, casr, cat1, cckar, cckbr, cd151, cd44, cd63, cd9, cdc42,
cdc42se2l, cdh23, cdhr4, celsr2, cftr, chp1, chrm1, chrm2, chrm3, chrm4, chrm5, chrna1, chrna10, chrna6, chrnb4, chrnd, clcn3, clcn5, cldn1, cldn10, cldn11, cldn14, cldn15, cldn15.2, cldn16,
cldn17, cldn17.3, cldn18, cldn19, cldn2, cldn22, cldn23, cldn24, cldn3, cldn34, cldn4, cldn5, cldn6, cldn6.2, cldn7, cldn8, cldn8.2, cldn8.3, cldn8.4, cltrn, cmklr2, cnnm1, cnnm2, cnnm3, cnnm4,
cnr1, cnr2, cntn1, cntn2, cntn4, cntn5, cpne1, cpne2, cpne3, cpne7, crhr1, crhr1.2, cttn, cybb, cysltr1, cyth1, cyth2, cyth3, daglb, dchs2, ddr1, ddr2, ddr2l, dgkd, dgkh,
dgki, dgkk, dgkz, diras1, diras3, dnajc27, dner, dnm1, dock4, dpp10, dpp6, drd1, drd1c, drd2, drd4, drd5, drp2, dscaml1, dtna, dtnb, ece1, ednra, ednrb, ednrb2, efna2,
efna3, efna4, efna5, efnb2, efnb3, efr3a, efr3b, egfr, ehd2, ehd3, ehd4, elapor1, enpep, enpp6, entpd8, epha2, epha3, epha4, epha5, epha6, epha7, epha8, ephb1, ephb3, ephb4,
eps15l1, erbb4, exoc1, ezr, f2r, f2rl1, f2rl2, f2rl3, fat2, fat4, ffar2, ffar3, fgfr1, fgfr2, fgfr3, fgfr4, fgr, flt4, frmd6, fshr, fyb1, fyb2, fzd1, fzd2, fzd4,
fzd5, fzd6, fzd8, galr1, gcgr, ghsr, gipr, glp1r, glp2r, glra1, glra2, glra3, gnrhr, gnrhr2/nmi, gpa33, gpbar1, gpc3, gper1, gpr119, gpr12, gpr135, gpr146, gpr151, gpr151b, gpr171,
gpr173, gpr174, gpr176, gpr18, gpr183.2, gpr19, gpr20, gpr21, gpr22, gpr22l, gpr27, gpr35, gpr37, gpr37l1, gpr50, gpr52, gpr6, gpr61, gpr75, gpr83, gpr83.2, gpr84, gpr85, gpr87, gprc6a,
grin1, grin3b, grm2, grm3, grm4, grm5, grm7, grm8, grm8l, grpr, gsg1, gsg1l2, gsg1l2l, gucy2c, has2, hcrtr2, hjv, hras, hrh1, hrh2, hrh3, hrh4.b2, hrh4.d1, hrh4.e1, hrh4.f1,
hrh4.f2, hrh4.f5, hrh4.f6, hrh4.f7, hrh4.g1, hrh4.g2, hrh4.g3, htr1a, htr1b, htr1d, htr1e, htr1f, htr2a, htr2b, htr2c, htr4, htr5a, htr6, hycc1, hycc2, igf1r, il17ra, il17rc, il17re, il17rel,
il1rapl1, il27ra, insr, insrr, irs1, itm2b, jam2, jam3, jph1, jph2, jph3, jph4, kcnh2, kcnh3, kcnh6, kcnh7, kcnj1, kcnj10, kcnj13, kcnj15, kcnj2, kcnk1, kcnk10, kcnk12, kcnk16,
kcnk2, kcnk4, kcnk6, kcnk7, kcnk9, kcnt1, kcnt2, kcnt2l, kctd7, kdr, kdrl, KIAA0319, kirrel1, kirrel2, kirrel3, kiss1r, kissr2, kit, kitlg, krasl, kremen1, krit1, l1cam, lamp1, lamp2,
lancl2, lck, ldlr, ldlrad3, lhcgr, lmbr1l, lnpep, LOC100485014, LOC100485069, LOC100485112, LOC100485135, LOC100485245, LOC100485385, LOC100485409, LOC100485431, LOC100485533, LOC100485683, LOC100485723, LOC100485882, LOC100485985, LOC100486128, LOC100486273, LOC100486303, LOC100486361, LOC100486419,
LOC100486441, LOC100486896, LOC100487239, LOC100487264, LOC100487510, LOC100487949, LOC100487968, LOC100488194, LOC100488258, LOC100488353, LOC100488505, LOC100488739, LOC100488863, LOC100488958, LOC100488963, LOC100489075, LOC100489151, LOC100489252, LOC100489380, LOC100489479, LOC100489755, LOC100489852, LOC100489930, LOC100489992, LOC100490141,
LOC100490165, LOC100490214, LOC100490312, LOC100490372, LOC100490485, LOC100490505, LOC100490558, LOC100490589, LOC100490654, LOC100490677, LOC100490735, LOC100490822, LOC100490855, LOC100490900, LOC100490903, LOC100490995, LOC100491180, LOC100491223, LOC100491227, LOC100491331, LOC100491410, LOC100491436, LOC100491497, LOC100491504, LOC100491664,
LOC100491698, LOC100491797, LOC100491800, LOC100491854, LOC100491961, LOC100491973, LOC100492004, LOC100492031, LOC100492058, LOC100492137, LOC100492191, LOC100492199, LOC100492345, LOC100492347, LOC100492511, LOC100492627, LOC100492682, LOC100492853, LOC100492860, LOC100492943, LOC100492957, LOC100492970, LOC100493016, LOC100493023, LOC100493106,
LOC100493136, LOC100493185, LOC100493230, LOC100493274, LOC100493298, LOC100493382, LOC100493445, LOC100493554, LOC100493596, LOC100493683, LOC100493717, LOC100493940, LOC100493960, LOC100494017, LOC100494197, LOC100494298, LOC100494332, LOC100494352, LOC100494461, LOC100494476, LOC100494498, LOC100494508, LOC100494622, LOC100494629, LOC100494776,
LOC100494787, LOC100494817, LOC100494929, LOC100494946, LOC100494953, LOC100495230, LOC100495325, LOC100495545, LOC100495591, LOC100495677, LOC100495877, LOC100496115, LOC100496182, LOC100496226, LOC100496331, LOC100496339, LOC100496487, LOC100496494, LOC100496586, LOC100496628, LOC100496648, LOC100496693, LOC100496754, LOC100496766, LOC100496797,
LOC100496805, LOC100496848, LOC100496914, LOC100496966, LOC100497006, LOC100497126, LOC100497166, LOC100497489, LOC100497643, LOC100497670, LOC100497717, LOC100497753, LOC100497794, LOC100497949, LOC100498032, LOC100498105, LOC100498262, LOC100498296, LOC100498398, LOC100498417, LOC100498444, LOC100498582, LOC101730405, LOC101730463, LOC101730483,
LOC101730588, LOC101730599, LOC101730641, LOC101730871, LOC101731041, LOC101731100, LOC101731401, LOC101731450, LOC101731462, LOC101731580, LOC101731639, LOC101731682, LOC101731730, LOC101731846, LOC101732030, LOC101732106, LOC101732109, LOC101732289, LOC101732303, LOC101732403, LOC101732476, LOC101732542, LOC101732687, LOC101732942, LOC101732946,
LOC101732966, LOC101733014, LOC101733212, LOC101733418, LOC101733546, LOC101733703, LOC101733742, LOC101733755, LOC101734131, LOC101734133, LOC101734375, LOC101734388, LOC101734529, LOC101734545, LOC101734597, LOC101734657, LOC101734669, LOC101734705, LOC101735142, LOC105945307, LOC105945311, LOC105945323, LOC105945343, LOC105945350, LOC105945551,
LOC105945576, LOC105945589, LOC105945888, LOC105945898, LOC105946285, LOC105946381, LOC105946390, LOC105946398, LOC105946401, LOC105946409, LOC105946411, LOC105946413, LOC105946414, LOC105946420, LOC105946480, LOC105946857, LOC105946883, LOC105946884, LOC105946895, LOC105946953, LOC105946955, LOC105946956, LOC105946957, LOC105946962, LOC105946963,
LOC105946966, LOC105946967, LOC105947301, LOC105947356, LOC105948102, LOC105948110, LOC105948111, LOC105948115, LOC105948117, LOC105948119, LOC105948120, LOC105948123, LOC108644698, LOC108644699, LOC108644702, LOC108644783, LOC108644815, LOC108644839, LOC108645427, LOC108646199, LOC108646236, LOC108646238, LOC108646252, LOC108646253, LOC108646256,
LOC108647711, LOC108648068, LOC108648069, LOC108648080, LOC108648104, LOC108648105, LOC108648106, LOC108648107, LOC108648108, LOC108648152, LOC108648264, LOC108648796, LOC116406441, LOC116406501, LOC116406798, LOC116406799, LOC116406801, LOC116406814, LOC116406817, LOC116406818, LOC116406819, LOC116406821, LOC116406823, LOC116406826, LOC116406828,
LOC116406829, LOC116407794, LOC116407799, LOC116407800, LOC116408212, LOC116408216, LOC116408261, LOC116408329, LOC116408367, LOC116408370, LOC116408372, LOC116408373, LOC116408377, LOC116408378, LOC116408379, LOC116408382, LOC116408383, LOC116408384, LOC116408385, LOC116408387, LOC116408397, LOC116408398, LOC116408400, LOC116408401, LOC116408402,
LOC116408597, LOC116408620, LOC116408621, LOC116408622, LOC116408623, LOC116408624, LOC116408625, LOC116409529, LOC116409530, LOC116409533, LOC116409573, LOC116409575, LOC116409576, LOC116409577, LOC116409579, LOC116409580, LOC116409581, LOC116409582, LOC116409583, LOC116409604, LOC116409613, LOC116409615, LOC116409622, LOC116409629, LOC116409630,
LOC116409655, LOC116410323, LOC116410510, LOC116410967, LOC116411008, LOC116411009, LOC116411010, LOC116411011, LOC116411012, LOC116411013, LOC116411014, LOC116411015, LOC116411016, LOC116411017, LOC116411018, LOC116411019, LOC116411020, LOC116411021, LOC116411023, LOC116411026, LOC116411028, LOC116411029, LOC116411030, LOC116411031, LOC116411032,
LOC116411033, LOC116411034, LOC116411035, LOC116411038, LOC116411039, LOC116411040, LOC116411041, LOC116411042, LOC116411054, LOC116411534, LOC116411561, LOC116411567, LOC116411610, LOC116411706, LOC116411741, LOC116411746, LOC116411747, LOC116411748, LOC116411749, LOC116411755, LOC116412148, LOC116412152, LOC116412154, LOC116412157, LOC116412160,
LOC116412163, LOC116412173, LOC116412178, LOC116412180, LOC116412264, LOC116412271, LOC116412277, LOC116412313, LOC116412338, LOC116412341, LOC116412346, LOC116412370, LOC116412371, LOC116412373, lpar1, lpar2, lpar3, lrp1, lrp4, lrp8, lrrc38, lrtm2, ltb4r, ltb4r2, ltk,
lyn, lypd3, lyve1, mapkap1, mark3, mas1, mc1r, mc2r, mc3r, mc4r, mc5r, mchr1, mchr1.2, mchr2, mcoln1, mcoln3, mdga1, mdga2, megf10, meltf, mertk, MGC147475, micall1, micall2, mip

GO term: plasma membrane
The membrane surrounding a cell that separates the cell from its external environment. It consists of a phospholipid bilayer and associated proteins.
Identifier: GO:0005886
Synonyms: cell membrane; cellular membrane; cytoplasmic membrane; plasmalemma
Parent terms: is a membrane; part of cell periphery
Child terms with annotated genes: cornified envelope (2); immunological synapse (4); phagocytic cup (7); external side of plasma membrane (188); cytoplasmic side of plasma membrane (64); lateral plasma membrane (8); extrinsic component of plasma membrane (71); leading edge membrane (61); growth cone membrane (5); sarcolemma (63); cell body membrane (8); tetraspanin-enriched microdomain (1); sperm plasma membrane (1); plasma membrane region (603); plasma membrane protein complex (357); apical plasma membrane urothelial plaque (1)
